Gene list: adult chitin-containing cuticle pigmentation (GO:0048085)
Species: Drosophila melanogaster
Database: FlyEnrichr library GO Biological Process 2018
Set type: genes annotated to a Gene Ontology biological process

Genes (25):
ATP7, bab1, btn, dally, Ddc, dsb, Duox, e, Efa6, Fili, frm, Glut1, kay, kkv, klar, Klp61F, loco, osa, ple, pns, ru, sinu, t, tfc, Torsin
